Organism: Homo sapiens
Source: ChEA3, GTEx co-expression library
Content: the 300 genes whose expression follows the factor's most closely across GTEx samples

Co-expressed genes (300):
KLK4, SLC45A3, NKX3-1, KLKP1, KLK2, ACP3, ANO7, SLC30A4, RDH11, CHRNA2, KLK3, PRAC1, LINC01926, SPDEF, POTEH, CREB3L4, ZNF761, PRAC2, POTEG, TPM3P9, POTEM, TRPM8, STEAP2, HOXA11-AS, LMAN1L,
NEFH, LINC01297, PCAT4, CPLX3, ZNF613, AMD1, FOXA1, TMPRSS2, LSAMP-AS1, CPNE4, PCGEM1, OR51E2, TTC6, ZNF827, PAK1IP1, DUXAP8, RLN1, AP1B1P1, PRIM2, ELK4, NCAPD3, FOLH1, C19orf48P, SOCS2-AS1, DMXL1,
CYP4F30P, ZNF350, MLPH, LINC02297, RAB6D, CFAP69, CBFA2T2, SORD, LINC00161, TMEM141, NPY, RCAN3, SERHL, FAAH, TRPV6, MESP1, GATA2, RFPL2, GCNT2, LINC01213, ALOX15B, ARLNC1, PRDM8, RFPL1, CPA6,
PMEPA1, RPLP0P2, SHROOM1, SP8, LINC01748, ABCC4, HOXA13, CEACAM22P, GAPLINC, CBR3-AS1, CDH26, LINC02171, NEDD4L, DSCAM-AS1, PAGE4, PNPLA7, MON1B, SERPINB11, USP43, C8orf82, CENPN, PDE11A, EVX1, GLB1L2, EBF4,
FZD10-AS1, CPAMD8, UPK3A, ALDH1A3, ZNF789, WNK4, RABEP2, LINC01659, KCNH6, GLB1L3, ZNF615, NPDC1, CHD3, TRIM68, PART1, NANS, CANT1, NUMA1, POTEJ, EFCAB12, PICK1, ARFIP2, SNORA41B, CEP89, HMG20B,
TMCO4, CDYL2, TGM4, ZNF813, SLC15A2, SPATC1L, EXOC7, ZNF350-AS1, SLC44A4, CDC42EP5, ATP2C1, LRRC75B, SLC39A6, POTEE, DPP4, PCA3, MEAF6, GLIS1, PLPP1, NBL1, TRPM4, BMPR1B, ABHD11, ZNF589, BPIFA4P,
MALT1, SPON2, SNORD88A, FAM111A, ARHGEF38-IT1, COL9A1, H2BC5, SYT7, ARG2, TBX3, PCAT29, OR51E1, ZNF875, SYNE4, STEAP2-AS1, LRRC14, ARHGAP8, PAK4, CORO1B, ISL1, RHPN2, RLN2, AR, LINC01036, CENPX,
CUX2, GRHL2, SGSM3, GLO1, NME4, PCOTH, GLMP, CDK3, HMGXB3, SMS, LINC01594, TBC1D8, ZNF692, ARHGAP6, GABRG3, TESK2, GREB1, TMSB15A, THUMPD1, ZNF816, NTF4, AZGP1, RNF185, SOCS2, TPD52,
LINC01752, H2BC21, SYTL1, ENTPD6, ST8SIA6-AS1, TMEM198B, ANKH, UNC13B, CHRM1, ZNF532, JPT2, ACOXL, NME3, LINC02418, TMEFF2, AFF3, TXNRD2, ATG4B, FBXL8, ARHGEF38, NAAA, RWDD2A, PPP1R26-AS1, SOX14, RAB6C-AS1,
FAM111A-DT, IL17RC, CTDSP1, SSH3, PLPP5, LPAR3, SLC16A8, MIR200CHG, RAB3B, ZNF432, ZNF282, COG7, PCAT18, GOLGA2P7, TXNDC16, HERPUD1, HOXD9, CLUL1, CDAN1, BIK, COL7A1, CCDC125, ZNF75D, STYK1, ZNF226,
GCSAML, GOLGB1, SLC22A23, HOXD10, ATP2C2-AS1, OLMALINC, SIRAL2, CYP4F62P, SORD2P, TGFB3, ARRDC1, ASTN2, ERGIC1, TUSC8, BMS1P17, SMIM31, PI15, CYB561, EPHA5-AS1, ANAPC2, LITATS1, CCDC183, TBL1XR1, POTEI, SCUBE2,
DHRS7, HSF4, TTC39A-AS1, KLK15, OR7E91P, EME2, NSUN5P1, LINC03041, KDM4B, TSTD1, P3H2, MKX, GTF3C1, SNHG11, MTERF4, HEXD, OR2C3, RHOT2, DRG2, SLC25A16, NOL3, PGM3, LINC01037, ZNF75A, SLC35H1

Transcription factor: HOXB13 (homeobox B13)
